Gene list: TG(18:3(9Z,12Z,15Z)/22:0/22:6(4Z,7Z,10Z,13Z,16Z,19Z))
Species: Homo sapiens
Database: Harmonizome dataset HMDB Metabolites of Enzymes
Link: http://www.hmdb.ca/metabolites/HMDB55188
Set type: metabolite
Association: protein-metabolite associations by manual literature curation
Measurement: association by literature curation

Genes (34):
- APOC3 (apolipoprotein C3)
- LPL (lipoprotein lipase)
- LIPG (lipase G, endothelial type)
- APOB (apolipoprotein B)
- LIPC (lipase C, hepatic type)
- P4HB (prolyl 4-hydroxylase subunit beta)
- PNLIPRP1 (pancreatic lipase related protein 1)
- CEL (carboxyl ester lipase)
- PLB1 (phospholipase B1)
- MOGAT3 (monoacylglycerol O-acyltransferase 3)
- CPT2 (carnitine palmitoyltransferase 2)
- CPT1A (carnitine palmitoyltransferase 1A)
- APOA4 (apolipoprotein A4)
- DGAT2 (diacylglycerol O-acyltransferase 2)
- LIPA (lipase A, lysosomal acid type)
- MGLL (monoglyceride lipase)
- LIPE (lipase E, hormone sensitive type)
- CETP (cholesteryl ester transfer protein)
- CES1 (carboxylesterase 1)
- PNPLA4 (patatin like domain 4, phospholipase and triacylglycerol lipase)
- PNLIP (pancreatic lipase)
- APOA5 (apolipoprotein A5)
- MOGAT2 (monoacylglycerol O-acyltransferase 2)
- CPT1B (carnitine palmitoyltransferase 1B)
- SLC27A1 (solute carrier family 27 member 1)
- PNPLA3 (patatin like domain 3, 1-acylglycerol-3-phosphate O-acyltransferase)
- MOGAT1 (monoacylglycerol O-acyltransferase 1)
- MTTP (microsomal triglyceride transfer protein)
- DGAT1 (diacylglycerol O-acyltransferase 1)
- APOA1 (apolipoprotein A1)
- CD36 (CD36 molecule (CD36 blood group))
- PNLIPRP2 (pancreatic lipase related protein 2 (gene/pseudogene))
- APOE (apolipoprotein E)
- LIPF (lipase F, gastric type)
